# Leber congenital amaurosis 3

Organism: Homo sapiens
Source: Rat Genome Database disease ontology annotations
Evidence codes: EXP inferred from experiment; IAGP association of genotype and phenotype; ISS sequence or structural similarity

A Leber congenital amaurosis that has material basis in mutation in the SPATA7 gene on chromosome 14q31.

Genes annotated directly (1):
- SPATA7 (spermatogenesis associated 7): EXP from CTD; IAGP from ClinVar; IAGP from OMIM; 10 more

Identifier: DOID:0110331
Synonyms: amaurosis congenita of Leber, 3; LCA3; Leber Congenital Amaurosis Type 3; SPATA7-RELATED CONDITION
Parent terms: is a monogenic disease; is a retinitis pigmentosa; is a Leber congenital amaurosis
